Organism: Schizosaccharomyces pombe
Source: PomBase single-locus phenotype annotations

Genes whose perturbation gives this phenotype (2):
- pdp1 (PWWP domain protein Pdp1): pdp1delta (deletion, Western blot assay) PMID:22150589; pdp1-deltaPWWP (partial_amino_acid_deletion, Not assayed or wild type, Western blot assay) PMID:22150589
- set9 (histone lysine H4-K20 methyltransferase Set9): set9-Y220A (amino_acid_mutation, Knockdown, Western blot assay) PMID:15550243; set9delta (deletion, Western blot assay) PMID:15550243; set9delta (deletion, Western blot assay) PMID:27098497

Phenotype: abolished histone H4-K20 dimethylation during vegetative growth
A cellular process phenotype observed in the vegetative growth phase of the life cycle in which dimethylation of lysine at position 20 of histone H4 does not occur.
Identifier: FYPO:0004217
Synonyms: abolished histone H4 K20 dimethylation during vegetative growth; abolished histone H4K20me2 during vegetative growth; abolished histone lysine H4 K20 dimethylation during vegetative growth; histone H4-K20 dimethylation abolished during vegetative growth; histone H4-K20 dimethylation absent during vegetative growth
Parent terms: is a abolished histone methylation during vegetative growth; is a abnormal histone H4-K20 methylation during vegetative growth
